GO term: UDP-xylosyltransferase activity
Species: Gallus gallus
Database: Gene Ontology annotations
Description: Catalysis of the transfer of a xylosyl group from UDP-xylose to an acceptor molecule.
Identifier: GO:0035252
Parent terms: is a UDP-glycosyltransferase activity; is a xylosyltransferase activity
Child terms with annotated genes: protein xylosyltransferase activity (2); ribitol beta-1,4-xylosyltransferase activity (1); xylosyl alpha-1,3-xylosyltransferase activity (1); UDP-D-xylose:beta-D-glucoside alpha-1,3-D-xylosyltransferase activity (2)
Aspect: molecular function
Evidence codes: IBA biological aspect of ancestor; IEA electronic annotation; ISS sequence or structural similarity

Genes annotated directly (6):
- KDELC1 (KDEL motif containing 1): enables, IEA
- XXYLT1 (xyloside xylosyltransferase 1): enables, IEA
- KDELC2 (KDEL motif containing 2): enables, IEA
- GXYLT1 (glucoside xylosyltransferase 1): enables, IBA; IEA; ISS
- GXYLT2 (glucoside xylosyltransferase 2): enables, IBA; IEA
- POGLUT1 (protein O-glucosyltransferase 1): enables, IBA; IEA

Further genes annotated to more specific terms (3):
XYLT1, RXYLT1, XYLT2
